Organism: Homo sapiens
Source: Human Phenotype Ontology gene annotations

Genes with this phenotype in their diseases (57):
- KBTBD13 (kelch repeat and BTB domain containing 13): Childhood-onset nemaline myopathy (ORPHA:171439, frequent)
- TOR1AIP1 (torsin 1A interacting protein 1): autosomal recessive limb-girdle muscular dystrophy type 2Y (OMIM:617072, 1/2)
- DYSF (dysferlin): Dysferlin-related limb-girdle muscular dystrophy R2 (ORPHA:268, very rare)
- BAG3 (BAG cochaperone 3): myofibrillar myopathy 6 (OMIM:612954, 2/3)
- COL12A1 (collagen type XII alpha 1 chain): Ullrich congenital muscular dystrophy (ORPHA:75840, very frequent); Bethlem muscular dystrophy (ORPHA:610, occasional)
- TPM3 (tropomyosin 3): Childhood-onset nemaline myopathy (ORPHA:171439, frequent)
- SYNE2 (spectrin repeat containing nuclear envelope protein 2): Autosomal dominant Emery-Dreifuss muscular dystrophy (ORPHA:98853, frequent)
- POMT2 (protein O-mannosyltransferase 2): muscular dystrophy-dystroglycanopathy (congenital with brain and eye anomalies), type A2 (OMIM:613150)
- FILIP1 (filamin A interacting protein 1): neuromuscular disorder, congenital, with dysmorphic facies (OMIM:620775, 2/2)
- TPM2 (tropomyosin 2): Typical nemaline myopathy (ORPHA:171436, occasional); Childhood-onset nemaline myopathy (ORPHA:171439, frequent)
- DES (desmin): Desminopathy (ORPHA:98909, very rare)
- CFL2 (cofilin 2): Typical nemaline myopathy (ORPHA:171436, occasional)
- MYH7 (myosin heavy chain 7): Classic multiminicore myopathy (ORPHA:324604, frequent)
- JPH1 (junctophilin 1): congenital myopathy 25 (OMIM:620964, 1/4)
- TNNT1 (troponin T1, slow skeletal type): nemaline myopathy 5B, autosomal recessive, childhood-onset (OMIM:620386, 4/4)
- LMNA (lamin A/C): Emery-Dreifuss muscular dystrophy 2, autosomal dominant (OMIM:181350, 36/40); Congenital muscular dystrophy due to LMNA mutation (ORPHA:157973, frequent); congenital muscular dystrophy due to LMNA mutation (OMIM:613205, 5/5); 2 more
- TTN (titin): Classic multiminicore myopathy (ORPHA:324604, frequent)
- COL6A1 (collagen type VI alpha 1 chain): Ullrich congenital muscular dystrophy 1A (OMIM:254090, 15/15); Ullrich congenital muscular dystrophy (ORPHA:75840, very frequent); Bethlem muscular dystrophy (ORPHA:610, occasional)
- COL2A1 (collagen type II alpha 1 chain): Spondyloepiphyseal dysplasia congenita (ORPHA:94068, occasional)
- COL13A1 (collagen type XIII alpha 1 chain): congenital myasthenic syndrome 19 (OMIM:616720, 2/3)
- TRIM63 (tripartite motif containing 63): hypertrophic cardiomyopathy 31 (OMIM:621270, 1/1)
- ERLIN2 (ER lipid raft associated 2): Autosomal spastic paraplegia type 18 (ORPHA:209951, occasional)
- ORAI1 (ORAI calcium release-activated calcium modulator 1): myopathy, tubular aggregate, 2 (OMIM:615883, 6/6)
- HMGCS1 (3-hydroxy-3-methylglutaryl-CoA synthase 1): congenital myopathy 28 (OMIM:621433, 5/5)
- KLHL41 (kelch like family member 41): Typical nemaline myopathy (ORPHA:171436, occasional); Childhood-onset nemaline myopathy (ORPHA:171439, frequent)
- HSPG2 (heparan sulfate proteoglycan 2): Schwartz-Jampel syndrome (ORPHA:800, frequent)
- INPP5K (inositol polyphosphate-5-phosphatase K): muscular dystrophy, congenital, with cataracts and impaired intellectual development (OMIM:617404, 2/12)
- COL6A3 (collagen type VI alpha 3 chain): Ullrich congenital muscular dystrophy (ORPHA:75840, very frequent); Bethlem muscular dystrophy (ORPHA:610, occasional)
- MYPN (myopalladin): Childhood-onset nemaline myopathy (ORPHA:171439, frequent)
- EMD (emerin): X-linked Emery-Dreifuss muscular dystrophy (ORPHA:98863, frequent)
- MYBPC1 (myosin binding protein C1): myopathy, congenital, with tremor (OMIM:618524, 3/7)
- PYROXD1 (pyridine nucleotide-disulphide oxidoreductase domain 1): myofibrillar myopathy 8 (OMIM:617258, 2/9)
- TMEM43 (transmembrane protein 43): Autosomal dominant Emery-Dreifuss muscular dystrophy (ORPHA:98853, frequent)
- NEB (nebulin): nemaline myopathy 2 (OMIM:256030); Typical nemaline myopathy (ORPHA:171436, occasional); Childhood-onset nemaline myopathy (ORPHA:171439, frequent)
- SYNE1 (spectrin repeat containing nuclear envelope protein 1): Autosomal dominant Emery-Dreifuss muscular dystrophy (ORPHA:98853, frequent)
- ACVR1 (activin A receptor type 1): Fibrodysplasia ossificans progressiva (ORPHA:337, very frequent)
- POMT1 (protein O-mannosyltransferase 1): autosomal recessive limb-girdle muscular dystrophy type 2K (OMIM:609308); POMT1-related limb-girdle muscular dystrophy R11 (ORPHA:86812, occasional)
- CAVIN1 (caveolae associated protein 1): congenital generalized lipodystrophy type 4 (OMIM:613327)
- TRIP4 (thyroid hormone receptor interactor 4): congenital muscular dystrophy-respiratory failure-skin abnormalities-joint hyperlaxity syndrome (OMIM:617066, 2/4); Congenital muscular dystrophy-respiratory failure-skin abnormalities-joint hyperlaxity syndrome (ORPHA:486815, frequent)
- SELENON (selenoprotein N): Classic multiminicore myopathy (ORPHA:324604, frequent); Rigid spine syndrome (ORPHA:97244, very frequent); rigid spine muscular dystrophy 1 (OMIM:602771, 7/17)
- KY (kyphoscoliosis peptidase): myofibrillar myopathy 7 (OMIM:617114, 2/2)
- VAMP1 (vesicle associated membrane protein 1): myasthenic syndrome, congenital, 25, presynaptic (OMIM:618323)
- ADAMTS15 (ADAM metallopeptidase with thrombospondin type 1 motif 15): arthrogryposis, distal, type 12 (OMIM:620545, 3/5)
- SNUPN (snurportin 1): muscular dystrophy, limb-girdle, autosomal recessive 29 (OMIM:620793, 3/17)
- HSPB8 (heat shock protein family B (small) member 8): myopathy, myofibrillar, 13, with rimmed vacuoles (OMIM:621078, 1/1)
- JAG2 (jagged canonical Notch ligand 2): muscular dystrophy, limb-girdle, autosomal recessive 27 (OMIM:619566, 7/23)
- DNAJB4 (DnaJ heat shock protein family (Hsp40) member B4): congenital myopathy 21 with early respiratory failure (OMIM:620326, 3/4)
- ACTA1 (actin alpha 1, skeletal muscle): Rigid spine syndrome (ORPHA:97244, very frequent); congenital myopathy 2a, typical, autosomal dominant (OMIM:161800); Typical nemaline myopathy (ORPHA:171436, occasional); 1 more
- CAPN3 (calpain 3): Calpain-3-related limb-girdle muscular dystrophy R1 (ORPHA:267, frequent)
- MYMK (myomaker, myoblast fusion factor): Carey-Fineman-Ziter syndrome 1 (OMIM:254940, 1/1)
- MGME1 (mitochondrial genome maintenance exonuclease 1): Progressive external ophthalmoplegia-myopathy-emaciation syndrome (ORPHA:352447, frequent); mitochondrial DNA depletion syndrome 11 (OMIM:615084, 2/6)
- FKTN (fukutin): muscular dystrophy-dystroglycanopathy (congenital with brain and eye anomalies), type A, 4 (OMIM:253800)
- COL6A2 (collagen type VI alpha 2 chain): Ullrich congenital muscular dystrophy (ORPHA:75840, very frequent); Bethlem muscular dystrophy (ORPHA:610, occasional); Ullrich congenital muscular dystrophy 1B (OMIM:620727, 3/7); 2 more
- SCN4A (sodium voltage-gated channel alpha subunit 4): congenital myopathy 22A, classic (OMIM:620351, 1/5); congenital myopathy 22B (OMIM:620369, 1/10)
- TNPO3 (transportin 3): autosomal dominant limb-girdle muscular dystrophy type 1F (OMIM:608423, 2/32)
- LMOD3 (leiomodin 3): Typical nemaline myopathy (ORPHA:171436, occasional)
- FHL1 (four and a half LIM domains 1): reducing body myopathy 1B (OMIM:300718, 1/1); myopathy, reducing body, X-linked, early-onset, severe (OMIM:300717, 1/2); X-linked myopathy with postural muscle atrophy (OMIM:300696); 1 more

Phenotype: Spinal rigidity
Reduced ability to move the vertebral column with a resulting limitation of neck and trunk flexion.
Identifier: HP:0003306
Synonyms: Reduced spine movement; Rigid spine
Parent terms: is a Abnormality of the vertebral column
